SHORT syndrome
Mus musculus, Alliance of Genome Resources disease annotations

A syndrome of multiple anomalies whose name stands for short stature, hyperextensibility of joints, ocular depression, Rieger anomaly and teething delay which, along with mild intrauterine growth restriction, partial lipodystrophy, delayed bone age, hernias and progeroid appearance, that has material basis in heterozygous mutation in the PIK3R1 gene on chromosome 5q13.

Identifier: DOID:0111454
Synonyms: Aarskog-Ose-Pande syndrome; lipodystrophy-Rieger anomaly-diabetes syndrome; partial lipodystrophy with Rieger anomaly and short stature; Rieger anomaly-partial lipodystrophy syndrome; short stature, hyperextensibility, hernia, ocular depression, rieger anomaly, and teething delay
Parent terms: is a autosomal dominant disease; is a hypercalcemia; is a nephrocalcinosis; is a syndrome; is a Growth Disorders
Evidence codes: IEA electronic annotation; TAS traceable author statement

Associated genes (1):
- Pik3r1 (phosphoinositide-3-kinase regulatory subunit 1): implicated, TAS (Pik3r1<tm1.1Geno>) PMID:26974159 | implicated via orthology, IEA based on PIK3R1 (Hsa)
